# cellular detoxification of cadmium ion

Organism: Homo sapiens
Source: Gene Ontology annotations
Aspect: biological process
Evidence codes: IDA direct assay; IGI genetic interaction; IMP mutant phenotype

Any process that reduces or removes the toxicity of cadmium cations in a cell. These include transport of cadmium cations away from sensitive areas and to compartments or complexes whose purpose is sequestration.

Genes annotated directly (3):
- ABCB6 (ATP binding cassette subfamily B member 6 (LAN blood group)): involved in, IDA PMID:31053883
- SLC11A1 (solute carrier family 11 member 1): involved in, IGI with UniProtKB:P38356 PMID:17932044
- SLC39A8 (solute carrier family 39 member 8): involved in, IMP PMID:27466201

Identifier: GO:0098849
Parent terms: is a detoxification of cadmium ion; is a cellular detoxification of metal ion; part of cellular response to cadmium ion
